Gene set: PMC2519122__F1
Species: Homo sapiens
Database: Harmonizome dataset PFOCR Pathway Figure Associations 2023
Description: Role of mTOR in anticancer drug resistance (Pathway Figure Optical Character Recognition, )
Study: PMC2519122
Link: https://pfocr.wikipathways.org/figures/PMC2519122__F1.html
Set type: pathway

Genes (8):
GRB2, IRS1, NF1, PDK1, PTEN, RHEB, TSC1, TSC2
